GO term: positive regulation of peptidyl-serine phosphorylation
Species: Mus musculus
Database: Gene Ontology annotations
Description: Any process that activates or increases the frequency, rate or extent of the phosphorylation of peptidyl-serine.
Identifier: GO:0033138
Parent terms: is a positive regulation of protein phosphorylation; is a regulation of peptidyl-serine phosphorylation
Regulates: positively regulates peptidyl-serine phosphorylation
Child terms with annotated genes: positive regulation of peptidyl-serine phosphorylation of STAT protein (3)
Aspect: biological process
Evidence codes: IDA direct assay; IGI genetic interaction; IMP mutant phenotype; ISO sequence orthology; ISS sequence or structural similarity

Genes annotated directly (17):
- Agt (angiotensinogen): acts upstream of or within, IDA (has input Irs2) PMID:23775122
- Angpt1 (angiopoietin 1): acts upstream of or within, IDA PMID:19409199
- Bag4 (BCL2-associated athanogene 4): involved in, IMP (has input Akt1; has input Foxo1) PMID:21712384
- Bcar3 (breast cancer anti-estrogen resistance 3): acts upstream of or within, IMP (occurs in lens epithelium) PMID:19365570
- Bcl2 (B cell leukemia/lymphoma 2): acts upstream of or within, IGI with Bak1 (positively regulates peptidyl-serine phosphorylation) PMID:15613488; IGI with Bax (positively regulates peptidyl-serine phosphorylation) PMID:15613488
- Bdnf (brain derived neurotrophic factor): acts upstream of or within, IMP (occurs in paraventricular hypothalamic nucleus; positively regulates peptidyl-serine phosphorylation) PMID:23878391; ISO
- Crebl2 (cAMP responsive element binding protein-like 2): involved in, IMP PMID:21728997
- Gsk3a (glycogen synthase kinase 3 alpha): acts upstream of or within, IDA (positively regulates peptidyl-serine phosphorylation) PMID:17986005
- Ip6k2 (inositol hexaphosphate kinase 2): acts upstream of or within, IMP (occurs in B cell; has input Tti1; has input Trp53) PMID:24657168
- Mad2l2 (MAD2 mitotic arrest deficient-like 2): involved in, ISS; ISO
- Mapkap1 (mitogen-activated protein kinase associated protein 1): involved in, IMP (has input Akt1) PMID:16962653
- Ntrk2 (neurotrophic tyrosine kinase, receptor, type 2): acts upstream of or within, IMP (occurs in paraventricular hypothalamic nucleus; positively regulates peptidyl-serine phosphorylation) PMID:23878391
- Phip (pleckstrin homology domain interacting protein): acts upstream of or within, IDA (positively regulates peptidyl-serine phosphorylation) PMID:17636024
- Smyd3 (SET and MYND domain containing 3): acts upstream of or within, IMP PMID:23752591
- Stk4 (serine/threonine kinase 4): acts upstream of or within, ISO PMID:19962960
- Tek (TEK receptor tyrosine kinase): acts upstream of or within, IGI with Angpt1 PMID:19409199
- Wnt5a (WNT family member 5A): acts upstream of or within, IGI with Gsk3b PMID:17986005; IGI with Gsk3a PMID:17986005

Genes annotated directly: involved in, ISO (19):
Akt1, Araf, Arrb2, Braf, Cnot9, Egfr, Igtp, Irgm1, Irgm2, Isl1, Met, Pak1, Pdcd10, Prkd1, Raf1, Spry2, Stox1, Trim6, Ucn

Genes annotated directly: acts upstream of or within, ISO (4):
Lif, Il11, Il6, Osm

Further genes annotated to more specific terms (3):
- Ercc6 (excision repair cross-complementing rodent repair deficiency, complementation group 6)
- Ifng (interferon gamma)
- Ret (ret proto-oncogene)
